GO term: spindle elongation
Species: Xenopus tropicalis
Database: Gene Ontology annotations
Description: The cell cycle process in which the distance is lengthened between poles of the spindle.
Identifier: GO:0051231
Parent terms: is a microtubule-based process; is a cell cycle process; part of spindle organization; part of nuclear chromosome segregation
Child terms with annotated genes: mitotic spindle elongation (7)
Aspect: biological process
Evidence codes: IBA biological aspect of ancestor

Genes annotated directly: involved in, IBA (9):
kif27, kif3b, kif7, kif11, LOC100494653, kif21b, kif21a, kif4a, kif20b

Further genes annotated to more specific terms (7):
prc1 aurkb prc1.2 kif23 map10 racgap1 racgap1.2
